Relations of Homo sapiens SERBP1 in curated interaction databases, through Pathway Commons

SERBP1 interacts with AAR2 (BioGRID) [PMID 28515276]; ACTC1 (BioGRID) [PMID 30890647]; ADARB1 (BioGRID) [PMID 32433965]; ADSL (BioGRID) [PMID 33961781]; AGR2 (BioGRID) [PMID 30575818]; AHSA1 (BioGRID) [PMID 26693507]; AIMP2 (BioGRID) [PMID 35546148]; AK4 (BioGRID) [PMID 33961781]; ALG13 (BioGRID) [PMID 34079125]; ANKHD1 (BioGRID) [PMID 34079125]; ANKRD17 (BioGRID) [PMID 34079125]; ANLN (BioGRID) [PMID 31586073]; AP3M1 (BioGRID) [PMID 33961781]; APOBEC3C (BioGRID) [PMID 28695742]; APP (BioGRID) [PMID 21832049]; ARF6 (IntAct) [PMID 17353931]; ARIH2 (BioGRID) [PMID 31253590]; ARL8B (BioGRID) [PMID 33961781]; ARMT1 (BioGRID) [PMID 33961781]; ARRB2 (IntAct/BioGRID) [PMID 17620599]; ATF1 (BioGRID) [PMID 25192599]; ATG12 (IntAct) [PMID 17353931]; ATG13 (BioGRID) [PMID 35271311]; ATG16L1 (BioGRID) [PMID 30196744]; ATP5F1A (BioGRID) [PMID 22939629].
SERBP1 interacts with ATXN2 (BioGRID) [PMID 34079125]; ATXN2L (BioGRID) [PMID 34079125]; AURKB (BioGRID) [PMID 28695742, 31586073]; BAP1 (BioGRID) [PMID 35446349]; BASP1 (BioGRID) [PMID 26344197]; BCAR3 (IntAct) [PMID 17353931]; BICD2 (BioGRID) [PMID 28718761]; BIRC3 (BioGRID) [PMID 30948266]; BMI1 (IntAct/BioGRID) [PMID 34316702]; BOP1 (BioGRID) [PMID 28695742]; BRD4 (BioGRID) [PMID 32416067]; BRD7 (BioGRID) [PMID 30940648]; BRF1 (BioGRID) [PMID 30413534]; BTF3 (BioGRID) [PMID 33644029]; BTRC (BioGRID) [PMID 36199071]; C1orf35 (BioGRID) [PMID 28695742]; C7orf50 (BioGRID) [PMID 28695742]; CAAP1 (BioGRID) [PMID 28695742]; CAND1 (IntAct/BioGRID) [PMID 21145461]; CAPRIN1 (BioGRID) [PMID 34079125, 35271311]; CAPZB (BioGRID) [PMID 35271311]; CBR1 (DIP) [PMID 21209336]; CCDC137 (BioGRID) [PMID 28695742]; CCDC86 (BioGRID) [PMID 28695742]; CCNF (BioGRID) [PMID 36114006].
SERBP1 interacts with CCNT1 (BioGRID) [PMID 27684187]; CD81 (BioGRID) [PMID 23463506]; CDC42BPA (IntAct/BioGRID) [PMID 30021884]; CDH1 (BioGRID) [PMID 25468996]; CDK11B (BioGRID) [PMID 28695742]; CDK7 (BioGRID) [PMID 36042349]; CDK9 (BioGRID) [PMID 26209609]; CDV3 (BioGRID) [PMID 34079125]; CFTR (IntAct) [PMID 29924966, 36012204]; CHD3 (BIND/IntAct/BioGRID/HPRD) [PMID 12505151, 16169070, 28977666]; CHD4 (BioGRID) [PMID 28977666]; CHMP4B (BioGRID) [PMID 31586073]; CHMP4C (BioGRID) [PMID 31586073]; CIT (BioGRID) [PMID 31586073]; CKAP2 (BioGRID) [PMID 34079125]; CKAP5 (BioGRID) [PMID 33961781]; CKMT1A (BioGRID) [PMID 28695742]; CKMT1B (BioGRID) [PMID 28695742]; CLIP1 (IntAct/BioGRID) [PMID 30021884]; CLPP (BioGRID) [PMID 33961781]; CMTR1 (BioGRID) [PMID 28695742]; CNOT1 (BioGRID) [PMID 34079125]; CNOT2 (BioGRID) [PMID 34079125]; CNOT3 (BioGRID) [PMID 34079125]; CPNE2 (BioGRID) [PMID 33961781].
SERBP1 interacts with CPSF7 (BioGRID) [PMID 33961781]; CSDE1 (BioGRID) [PMID 34079125]; CSE1L (DIP/BioGRID) [PMID 21209336, 33961781]; CSNK1A1 (BioGRID) [PMID 28695742]; CSNK2A1 (IntAct/BioGRID) [PMID 22113938, 35271311]; CSNK2A2 (BioGRID) [PMID 35271311]; CSTF3 (BioGRID) [PMID 33961781]; CTBP1 (IntAct) [PMID 31041561]; CTBP2 (BioGRID) [PMID 33961781]; CTCF (BioGRID) [PMID 35271311]; CTNNB1 (BioGRID) [PMID 15492215, 27684187]; CTNNBL1 (BioGRID) [PMID 33961781]; CTPS2 (BioGRID) [PMID 33961781]; CTU1 (DIP) [PMID 21209336]; CUL1 (IntAct/BioGRID) [PMID 21145461]; CUL3 (IntAct/BioGRID) [PMID 21145461]; CXCR6 (BioGRID) [PMID 28695742]; CYLD (BioGRID) [PMID 27591049, 31762063]; CYRIB (BioGRID) [PMID 33961781]; DAP3 (BioGRID) [PMID 28695742]; DAXX (BioGRID/HPRD) [PMID 16679534]; DBR1 (BioGRID) [PMID 28695742]; DDRGK1 (BioGRID) [PMID 32807901]; DDX10 (BioGRID) [PMID 28695742]; DDX21 (BioGRID) [PMID 35271311].
SERBP1 interacts with DDX24 (BioGRID) [PMID 28695742]; DDX28 (BioGRID) [PMID 28695742]; DDX52 (BioGRID) [PMID 28695742]; DDX55 (BioGRID) [PMID 28695742]; DDX56 (BioGRID) [PMID 28695742]; DDX6 (DIP/BioGRID) [PMID 21209336, 35271311]; DHODH (BioGRID) [PMID 33961781]; DHX16 (BioGRID) [PMID 28695742, 33961781]; DHX36 (BioGRID) [PMID 28695742]; DHX57 (BioGRID) [PMID 34079125]; DHX8 (BioGRID) [PMID 28695742]; DIDO1 (BioGRID) [PMID 28695742]; DIMT1 (BioGRID) [PMID 28695742]; DIS3 (BioGRID) [PMID 33961781]; DKC1 (BioGRID) [PMID 28695742]; DLD (IntAct/BioGRID) [PMID 29128334]; DNAJC2 (BioGRID) [PMID 33961781, 35271311]; DNAJC9 (BioGRID) [PMID 28695742]; DNM1L (IntAct/BioGRID) [PMID 29128334, 33961781]; DNM2 (BioGRID) [PMID 33961781]; DNM3 (BioGRID) [PMID 33961781]; DOT1L (BioGRID) [PMID 35850772]; DPYSL2 (BioGRID) [PMID 35831314]; DRG1 (BioGRID) [PMID 35271311]; DUSP6 (IntAct/BioGRID) [PMID 31980649].
SERBP1 interacts with DYNC1H1 (BioGRID) [PMID 22863883]; DYNC1I2 (BioGRID) [PMID 22863883]; DYNC1LI1 (BioGRID) [PMID 22863883]; DYNLT3 (BioGRID) [PMID 22863883]; ECHDC1 (BioGRID) [PMID 33961781]; ECI2 (BioGRID) [PMID 33961781]; ECT2 (BioGRID) [PMID 31586073]; EDC3 (BioGRID) [PMID 33961781]; EFTUD2 (BioGRID) [PMID 28515276]; EGFR (BioGRID) [PMID 28065597]; EHD1 (BioGRID) [PMID 33961781]; EIF2A (BioGRID) [PMID 22863883, 34079125]; EIF2S3 (BioGRID) [PMID 35271311]; EIF3A (BioGRID) [PMID 34079125]; EIF3H (BioGRID) [PMID 32269044]; EIF4B (BioGRID) [PMID 34079125]; EIF4E2 (BioGRID) [PMID 33961781]; EIF4ENIF1 (BioGRID) [PMID 34079125]; EIF4G2 (BioGRID) [PMID 33961781, 34079125]; EIPR1 (IntAct) [PMID 17353931]; ELAVL1 (BioGRID) [PMID 19322201]; ELOA (BioGRID) [PMID 28695742]; ELP1 (DIP) [PMID 21209336]; EMG1 (BioGRID) [PMID 28695742, 33961781]; ENY2 (BioGRID) [PMID 35271311].
SERBP1 interacts with EPS8L2 (BioGRID) [PMID 33961781]; ESR1 (IntAct/BioGRID) [PMID 20348541, 31527615, 33731348]; ESR2 (IntAct/BioGRID) [PMID 21182203, 29509190]; ETS1 (IntAct) [PMID 20195357]; EWSR1 (IntAct) [PMID 24205981]; FAF1 (BioGRID) [PMID 28443643]; FAHD1 (BioGRID) [PMID 33961781]; FAM120A (BioGRID) [PMID 34079125]; FAM136A (BioGRID) [PMID 33961781]; FAM162A (BioGRID) [PMID 33961781]; FAM98B (BioGRID) [PMID 28695742]; FANCD2 (BioGRID) [PMID 31180492]; FAU (BioGRID) [PMID 26344197]; FBL (BioGRID) [PMID 34079125]; FBP1 (BioGRID) [PMID 32041737]; FBXO25 (BioGRID) [PMID 23940030]; FBXO7 (BioGRID) [PMID 27503909]; FBXW7 (BioGRID) [PMID 25720964]; FECH (BioGRID) [PMID 33961781]; FMR1 (IntAct/BioGRID) [PMID 24205981, 32525608, 34079125]; FNDC3A (BioGRID) [PMID 32963011]; FOS (IntAct) [PMID 20195357]; FOXO1 (BioGRID) [PMID 36964488]; FTSJ3 (BioGRID) [PMID 28695742]; FUBP3 (BioGRID) [PMID 34079125].
SERBP1 interacts with FUS (BioGRID) [PMID 25192599]; FXR1 (BioGRID) [PMID 34079125]; FXR2 (IntAct/BioGRID) [PMID 24205981, 34079125]; FXYD3 (IntAct/BioGRID/HPRD) [PMID 16169070]; FYN (IntAct/BioGRID) [PMID 31980649]; FYTTD1 (BioGRID) [PMID 19836239]; FZR1 (BioGRID) [PMID 33306668]; G3BP1 (BioGRID) [PMID 34079125, 35271311]; G3BP2 (BioGRID) [PMID 34079125, 35271311]; GABARAP (IntAct) [PMID 20562859]; GABARAPL1 (IntAct) [PMID 20562859]; GABARAPL2 (IntAct) [PMID 20562859]; GADD45GIP1 (BioGRID) [PMID 28695742]; GALE (BioGRID) [PMID 33961781]; GAMT (BioGRID) [PMID 33961781]; GAPDH (BioGRID) [PMID 33961781]; GARS1 (BioGRID) [PMID 26344197]; GFER (BioGRID) [PMID 33961781]; GIGYF2 (BioGRID) [PMID 34079125]; GIT1 (BioGRID) [PMID 31868085]; GLI1 (BioGRID) [PMID 31462707]; GLYR1 (BioGRID) [PMID 28695742]; GNL2 (BioGRID) [PMID 28695742]; GNL3L (BioGRID) [PMID 34079125]; GPKOW (BioGRID) [PMID 33961781].
SERBP1 interacts with GRB2 (BioGRID) [PMID 19380743]; GSPT1 (BioGRID) [PMID 35271311]; GTF2F1 (BioGRID) [PMID 28695742]; GTF2F2 (BioGRID) [PMID 33961781]; GTPBP1 (BioGRID) [PMID 28695742]; GTPBP10 (BioGRID) [PMID 28695742, 33961781]; GTPBP4 (BioGRID) [PMID 28695742]; GULP1 (BioGRID) [PMID 33961781]; H3C1 (BioGRID) [PMID 26527279]; H3C10 (BioGRID) [PMID 26527279]; H3C11 (BioGRID) [PMID 26527279]; H3C12 (BioGRID) [PMID 26527279]; H3C2 (BioGRID) [PMID 26527279]; H3C3 (BioGRID) [PMID 26527279]; H3C4 (BioGRID) [PMID 26527279]; H3C6 (BioGRID) [PMID 26527279]; H3C7 (BioGRID) [PMID 26527279]; H3C8 (BioGRID) [PMID 26527279]; HARS2 (BioGRID) [PMID 33961781]; HBP1 (BioGRID) [PMID 29911972]; HDAC6 (BioGRID) [PMID 35676659]; HDLBP (BioGRID) [PMID 33961781, 34079125]; HELZ (BioGRID) [PMID 34079125]; HERC5 (BioGRID) [PMID 28695742]; HEXIM1 (BioGRID) [PMID 29845934].
SERBP1 interacts with HLA-B (IntAct) [PMID 17353931]; HMGB2 (BioGRID) [PMID 35271311]; HNF4A (BIND) [PMID 14988562]; HNRNPA1 (IntAct) [PMID 24205981]; HNRNPH1 (BioGRID) [PMID 26760575]; HNRNPR (BioGRID) [PMID 26344197]; HNRNPU (IntAct/BioGRID) [PMID 26496610]; HPCAL1 (BioGRID) [PMID 33961781]; HSD17B10 (IntAct/BioGRID) [PMID 29128334]; HSF1 (BioGRID) [PMID 36339263]; HUWE1 (BioGRID) [PMID 25147182]; IBTK (BioGRID) [PMID 34079125]; IDH2 (BioGRID) [PMID 33961781]; IDH3G (BioGRID) [PMID 33961781]; IFI16 (IntAct/BioGRID) [PMID 25665578, 31665637]; IGF2BP1 (IntAct/BioGRID) [PMID 19029303, 34079125]; IGF2BP2 (BioGRID) [PMID 34079125]; IKBKE (IntAct) [PMID 17353931]; ILF3 (BioGRID) [PMID 35271311]; INO80B (BioGRID) [PMID 28561026]; INS (BioGRID) [PMID 32457219]; ISG15 (BioGRID) [PMID 16009940, 33024031]; ITFG1 (IntAct/BioGRID) [PMID 21900206, 25437307]; JUN (IntAct) [PMID 25609649]; KAT2B (BIND/BioGRID) [PMID 15604093].
SERBP1 interacts with KCNK5 (BioGRID) [PMID 16679534]; KDM5C (IntAct/BioGRID) [PMID 24981860]; KIF14 (BioGRID) [PMID 31586073]; KIF20A (BioGRID) [PMID 31586073]; KIF23 (BioGRID) [PMID 31586073]; KIF2A (BioGRID) [PMID 28695742]; KLC3 (BioGRID) [PMID 33961781]; KNOP1 (BioGRID) [PMID 28695742]; KRR1 (BioGRID) [PMID 28695742]; KTN1 (BioGRID) [PMID 34079125]; LARP1 (BioGRID) [PMID 34079125]; LARP1B (BioGRID) [PMID 28695742, 34079125]; LARP4 (BioGRID) [PMID 34079125]; LARP4B (BioGRID) [PMID 29395067, 34079125]; LARP7 (BioGRID) [PMID 26725010, 28695742, 29845934]; LETM1 (BioGRID) [PMID 33961781]; LINC00624 (BioGRID) [PMID 36252997]; LRRC59 (BioGRID) [PMID 32788342]; LRRK2 (IntAct) [PMID 31046837]; LTV1 (BioGRID) [PMID 28695742]; MAB21L2 (IntAct/BioGRID) [PMID 30833792]; MAGEL2 (BioGRID) [PMID 34265304]; MAP1B (BioGRID) [PMID 35777956]; MAP1LC3A (IntAct/BioGRID) [PMID 20562859, 22963397]; MAP1LC3B (IntAct) [PMID 20562859].
SERBP1 interacts with MAP2K1 (BioGRID) [PMID 33961781]; MAP3K20 (BioGRID) [PMID 34079125]; MAP4 (BioGRID) [PMID 26344197]; MAP7 (BioGRID) [PMID 34079125]; MAP7D1 (BioGRID) [PMID 28695742]; MAPK13 (IntAct) [PMID 19135240]; MAPT (IntAct/BioGRID) [PMID 26269332, 35063084]; MBD5 (BioGRID) [PMID 36180891]; MBD6 (BioGRID) [PMID 36180891]; MCM2 (BioGRID) [PMID 25963833]; MDC1 (BioGRID) [PMID 22990118]; ME2 (BioGRID) [PMID 28695742]; MEPCE (BioGRID) [PMID 29845934]; METAP2 (BioGRID) [PMID 35271311]; METTL14 (IntAct/BioGRID) [PMID 29507755]; MICALL2 (BioGRID) [PMID 36307841]; MICB (IntAct/BioGRID) [PMID 30833792]; MINDY4 (BioGRID) [PMID 29795372]; MIPEP (BioGRID) [PMID 33961781]; MKRN2 (BioGRID) [PMID 34079125]; MOCS3 (DIP) [PMID 21209336]; MORC2 (BioGRID) [PMID 28695742]; MORF4L2 (BioGRID) [PMID 28695742]; MOSPD2 (IntAct) [PMID 29858488]; MOV10 (BioGRID) [PMID 28695742].
SERBP1 interacts with MPI (BioGRID) [PMID 33961781]; MRPL1 (BioGRID) [PMID 28695742]; MRPL10 (BioGRID) [PMID 28695742]; MRPL17 (BioGRID) [PMID 28695742]; MRPL22 (BioGRID) [PMID 28695742]; MRPL23 (BioGRID) [PMID 28695742]; MRPL28 (BioGRID) [PMID 28695742]; MRPL37 (BioGRID) [PMID 28695742]; MRPL38 (BioGRID) [PMID 28695742]; MRPL39 (BioGRID) [PMID 28695742]; MRPL4 (BioGRID) [PMID 28695742]; MRPL43 (BioGRID) [PMID 28695742]; MRPL46 (BioGRID) [PMID 28695742]; MRPL9 (BioGRID) [PMID 28695742]; MRPS10 (BioGRID) [PMID 28695742]; MRPS15 (BioGRID) [PMID 28695742]; MRPS24 (BioGRID) [PMID 28695742]; MRPS25 (BioGRID) [PMID 28695742]; MRPS26 (BioGRID) [PMID 28695742]; MRPS27 (BioGRID) [PMID 28695742]; MRPS34 (BioGRID) [PMID 28695742]; MRPS7 (BioGRID) [PMID 28695742]; MRPS9 (BioGRID) [PMID 28695742]; MRTO4 (BioGRID) [PMID 28695742]; MSX2 (BioGRID) [PMID 35356984].
SERBP1 interacts with MTDH (BioGRID) [PMID 34079125]; MVK (BioGRID) [PMID 33961781]; MYC (BioGRID) [PMID 35013218]; MYCN (BioGRID) [PMID 35013218]; NAA10 (BioGRID) [PMID 33961781]; NAA40 (BioGRID) [PMID 33916271]; NAE1 (BioGRID) [PMID 33961781]; NBEAL2 (IntAct) [PMID 29187380]; NCAPG (BioGRID) [PMID 33961781]; NCAPH (BioGRID) [PMID 35271311]; NCBP1 (IntAct) [PMID 32960270]; NCBP2 (IntAct) [PMID 26382858]; NCEH1 (BioGRID) [PMID 33961781]; NCL (IntAct) [PMID 24205981]; NDN (IntAct/BioGRID) [PMID 32529326]; NEDD8 (IntAct/BioGRID) [PMID 21145461]; NEK4 (IntAct/BioGRID) [PMID 25798074]; NEMF (BioGRID) [PMID 28695742]; NF2 (BioGRID) [PMID 26549023]; NFS1 (BioGRID) [PMID 33961781]; NHP2 (BioGRID) [PMID 28695742]; NIFK (BioGRID) [PMID 28695742]; NIP7 (BioGRID) [PMID 28695742]; NKX2-1 (BioGRID) [PMID 28192407]; NMD3 (BioGRID) [PMID 33961781].
SERBP1 interacts with NMT1 (BioGRID) [PMID 28695742]; NOL6 (BioGRID) [PMID 28695742]; NOP53 (BioGRID) [PMID 28695742]; NPM1 (IntAct/BioGRID) [PMID 26496610]; NRAS (BioGRID) [PMID 33961781]; NSA2 (BioGRID) [PMID 28695742]; NSDHL (BioGRID) [PMID 33961781]; NSUN2 (DIP) [PMID 21209336]; NT5DC3 (BioGRID) [PMID 33961781]; NTRK1 (BioGRID) [PMID 25921289]; NUDCD2 (BioGRID) [PMID 32665550]; NUFIP2 (BioGRID) [PMID 34079125]; NUP160 (DIP) [PMID 21209336]; NUSAP1 (BioGRID) [PMID 28695742]; NXF1 (DIP) [PMID 21209336]; OGT (BioGRID) [PMID 32994395]; OTUB1 (BioGRID) [PMID 26344197]; OTUB2 (BioGRID) [PMID 30662561]; OTUD4 (BioGRID) [PMID 34079125]; OTUD6B (BioGRID) [PMID 36059274]; OXSM (BioGRID) [PMID 33961781]; PA2G4 (BioGRID) [PMID 22939629]; PABPC1 (BioGRID) [PMID 26344197, 34079125]; PABPC4 (BioGRID) [PMID 34079125]; PAF1 (BioGRID) [PMID 33961781].
SERBP1 interacts with PAGE4 (BioGRID) [PMID 32698014]; PAK4 (IntAct) [PMID 29100370]; PAN2 (BioGRID) [PMID 23398456]; PARK7 (IntAct/BioGRID) [PMID 29128334]; PARN (BioGRID) [PMID 33961781]; PBK (BioGRID) [PMID 33961781]; PDHA1 (IntAct/BioGRID) [PMID 29128334]; PECAM1 (IntAct) [PMID 32814053]; PES1 (BioGRID) [PMID 28695742]; PFN1 (BioGRID) [PMID 33596420]; PGAM5 (BioGRID) [PMID 28695742]; PHB1 (BioGRID) [PMID 27025967]; PIAS1 (BioGRID/HPRD) [PMID 16679534]; PIAS3 (BioGRID/HPRD) [PMID 16679534]; PIAS4 (BioGRID/HPRD) [PMID 16679534]; PICALM (BioGRID) [PMID 33961781]; PICK1 (IntAct/BioGRID) [PMID 32296183]; PIH1D1 (BioGRID) [PMID 28515276]; PIP5K1A (BioGRID) [PMID 28695742]; PLEKHA4 (BioGRID) [PMID 31091453]; PLS1 (BioGRID) [PMID 33961781]; PNPT1 (BioGRID) [PMID 33961781]; POLR3A (BioGRID) [PMID 28695742]; POP1 (BioGRID) [PMID 28695742]; PPFIBP1 (BioGRID) [PMID 33961781].
SERBP1 interacts with PPP2R2B (IntAct) [PMID 19156129]; PPP2R5D (BioGRID) [PMID 33961781]; PRC1 (BioGRID) [PMID 31586073]; PRKCA (BioGRID) [PMID 33961781]; PRKCD (BioGRID) [PMID 33961781]; PRKN (BioGRID) [PMID 24244333, 32929329, 35256949, 35987950]; PRMT1 (IntAct/BioGRID) [PMID 16879614, 24205981, 34728620]; PRMT8 (IntAct/BioGRID) [PMID 23455924]; PRP4K (BioGRID) [PMID 28695742]; PRPF3 (BioGRID) [PMID 28695742]; PRPF40A (BioGRID) [PMID 33961781]; PRPF8 (BioGRID) [PMID 28515276]; PRRC2A (BioGRID) [PMID 34079125]; PRRC2B (BioGRID) [PMID 34079125]; PRRC2C (BioGRID) [PMID 34079125]; PSIP1 (BioGRID) [PMID 28695742]; PSMD14 (BioGRID) [PMID 30745168]; PSPC1 (BioGRID) [PMID 35271311]; PTBP3 (BioGRID) [PMID 33961781]; PTER (BioGRID) [PMID 33961781]; PTPN1 (BioGRID) [PMID 33961781]; PTPN11 (BioGRID) [PMID 33961781]; PUM3 (BioGRID) [PMID 28695742]; PURA (BioGRID) [PMID 28695742]; PWP1 (BioGRID) [PMID 28695742].
SERBP1 interacts with RAB14 (BioGRID) [PMID 33961781]; RABL6 (BioGRID) [PMID 28695742]; RACK1 (BioGRID) [PMID 28267599, 35271311]; RAD18 (BioGRID) [PMID 31076518]; RAF1 (IntAct/BioGRID) [PMID 36244648, 37045861]; RAG1 (IntAct/BioGRID) [PMID 30021884]; RANGAP1 (DIP) [PMID 21209336]; RARA (BioGRID) [PMID 26496610]; RAVER1 (BioGRID) [PMID 33961781]; RBM12 (BioGRID) [PMID 33961781]; RBM25 (BioGRID) [PMID 33961781]; RBM26 (BioGRID) [PMID 33961781]; RBM42 (BioGRID) [PMID 28695742, 33961781, 35271311]; RBM8A (BioGRID) [PMID 35271311]; RBMS1 (BioGRID) [PMID 34079125]; RC3H1 (BioGRID) [PMID 23663784, 26170170, 30209976]; RC3H2 (BioGRID) [PMID 23663784, 30209976]; RCC1 (BioGRID) [PMID 35831314]; RCC2 (BioGRID) [PMID 28695742]; RDH11 (BioGRID) [PMID 33961781]; RDX (BioGRID) [PMID 28695742]; RECQL4 (BioGRID) [PMID 29229926]; REST (BioGRID) [PMID 27976729]; RHOA (BioGRID) [PMID 33961781]; RIN3 (BioGRID) [PMID 32552912].
SERBP1 interacts with RIOK1 (BioGRID) [PMID 21081503, 34079125]; RIOK2 (BioGRID) [PMID 28695742]; RIOX2 (BioGRID) [PMID 28695742]; RMDN1 (BioGRID) [PMID 33961781]; RNF10 (BioGRID) [PMID 34079125]; RNF113A (BioGRID) [PMID 35819319]; RNF123 (BioGRID) [PMID 29676528]; RNF20 (DIP/BioGRID) [PMID 21209336, 33961781]; RNF31 (BioGRID) [PMID 27545878]; RNF8 (BioGRID) [PMID 35831895]; RPL10 (IntAct/BioGRID) [PMID 26496610]; RPL11 (BioGRID) [PMID 35271311]; RPL36A-HNRNPH2 (BioGRID) [PMID 28695742]; RPL37A (BioGRID) [PMID 26344197]; RPL4 (BioGRID) [PMID 22939629, 35271311]; RPL5 (BioGRID) [PMID 35271311]; RPL7A (BioGRID) [PMID 34079125]; RPL7L1 (BioGRID) [PMID 28695742]; RPRD1A (BioGRID) [PMID 33961781]; RPRD1B (BioGRID) [PMID 33961781]; RPS10 (IntAct/BioGRID) [PMID 22863883, 30021884, 34079125]; RPS11 (BioGRID) [PMID 35271311]; RPS14 (BioGRID) [PMID 22863883]; RPS16 (BioGRID) [PMID 35271311]; RPS19 (BioGRID) [PMID 22863883].
SERBP1 interacts with RPS20 (BioGRID) [PMID 22863883, 34079125]; RPS23 (BioGRID) [PMID 22863883]; RPS24 (BioGRID) [PMID 22863883, 34079125]; RPS25 (BioGRID) [PMID 22863883]; RPS26 (BioGRID) [PMID 22863883]; RPS29 (BioGRID) [PMID 22863883]; RPS3 (BioGRID) [PMID 22863883]; RPS3A (BioGRID) [PMID 34079125]; RPS6 (BioGRID) [PMID 22863883]; RPS6KA3 (BioGRID) [PMID 33961781]; RPS6KB2 (BioGRID) [PMID 25324306]; RRBP1 (BioGRID) [PMID 34079125]; RRP1 (BioGRID) [PMID 28695742]; RRP12 (BioGRID) [PMID 28695742]; RRP9 (BioGRID) [PMID 28695742]; RRS1 (BioGRID) [PMID 28695742]; SBDS (BioGRID) [PMID 33961781]; SCAF1 (BioGRID) [PMID 28695742]; SCAPER (BioGRID) [PMID 34079125]; SDHA (IntAct/BioGRID) [PMID 29128334]; SEC61B (BioGRID) [PMID 35271311]; SEC63 (BioGRID) [PMID 28695742]; SERPINH1 (IntAct) [PMID 32814053]; SF3B3 (BioGRID) [PMID 34079125]; SFN (BioGRID) [PMID 17361185].
SERBP1 interacts with SFPQ (BioGRID) [PMID 26344197]; SH3GLB2 (BioGRID) [PMID 33961781]; SIRT7 (BioGRID) [PMID 22586326]; SLX9 (BioGRID) [PMID 33961781]; SMARCD1 (BioGRID) [PMID 33961781]; SMG7 (BioGRID) [PMID 34079125]; SMNDC1 (BioGRID) [PMID 28695742]; SND1 (BioGRID) [PMID 33961781, 34079125]; SNRNP70 (BioGRID) [PMID 29802200]; SNX5 (BioGRID) [PMID 33961781]; SOAT1 (IntAct/BioGRID) [PMID 29128334]; SOX2 (BioGRID) [PMID 34732716]; SPATS2 (BioGRID) [PMID 34079125]; SPATS2L (BioGRID) [PMID 34079125]; SPRTN (BioGRID) [PMID 33567341]; SRP19 (BioGRID) [PMID 35271311]; SRP68 (BioGRID) [PMID 35271311]; SRP72 (BioGRID) [PMID 35271311]; SRP9 (BioGRID) [PMID 35271311]; SRRT (BioGRID) [PMID 33961781]; SSB (BioGRID) [PMID 35271311]; ST6GALNAC6 (IntAct/BioGRID) [PMID 30021884]; STAU1 (BioGRID) [PMID 30948266, 36232890]; STK26 (BioGRID) [PMID 33961781]; STRAP (BioGRID) [PMID 34079125].
SERBP1 interacts with SUPV3L1 (BioGRID) [PMID 33961781]; SURF6 (BioGRID) [PMID 28695742]; SYMPK (BioGRID) [PMID 33961781]; SYNCRIP (BioGRID) [PMID 34079125]; TARDBP (BioGRID) [PMID 20020773]; TBCE (IntAct/BioGRID) [PMID 28514442, 33961781]; TBL2 (BioGRID) [PMID 28695742]; TBRG4 (BioGRID) [PMID 33961781]; TDG (BioGRID/HPRD) [PMID 16679534]; TDRD3 (BioGRID) [PMID 18632687, 34079125]; TERT (BioGRID) [PMID 23741361]; TEX10 (BioGRID) [PMID 28695742]; TFB1M (BioGRID) [PMID 28695742]; TGFBR2 (IntAct) [PMID 32814053]; TIA1 (IntAct) [PMID 24205981]; TIPARP (BioGRID) [PMID 35439318]; TJP2 (BioGRID) [PMID 28695742]; TKFC (BioGRID) [PMID 33961781]; TMA16 (BioGRID) [PMID 28695742]; TNF (BioGRID) [PMID 27545878]; TNPO2 (BioGRID) [PMID 33961781]; TNRC6A (BioGRID) [PMID 34079125]; TNRC6B (BioGRID) [PMID 34079125]; TOE1 (BioGRID) [PMID 28695742]; TOMM34 (BioGRID) [PMID 33961781].
SERBP1 interacts with TOP2A (BioGRID) [PMID 35271311]; TOPORS (BioGRID/HPRD) [PMID 16679534]; TP53 (BioGRID) [PMID 16455055]; TRIM29 (BioGRID) [PMID 26381412]; TRIM3 (BioGRID) [PMID 30542119]; TRIM31 (BioGRID) [PMID 34650049]; TRIM37 (BioGRID) [PMID 33194618]; TRIM67 (BioGRID) [PMID 36215168]; TRIP6 (IntAct) [PMID 17353931]; TRMT10C (BioGRID) [PMID 28695742]; TRMT6 (BioGRID) [PMID 35831314]; TSFM (BioGRID) [PMID 33961781]; TSR1 (BioGRID) [PMID 22863883, 28695742]; TUT7 (BioGRID) [PMID 34079125]; U2AF2 (BioGRID) [PMID 26641092]; UBA2 (BioGRID/HPRD) [PMID 16679534]; UBA3 (BioGRID) [PMID 33961781]; UBA6 (BioGRID) [PMID 33961781]; UBAP2 (BioGRID) [PMID 34079125]; UBAP2L (BioGRID) [PMID 34079125]; UBE2M (BioGRID) [PMID 28581483]; UBE2O (BioGRID) [PMID 36273042]; UBE2S (BioGRID) [PMID 33961781]; UBE3A (BioGRID) [PMID 29511261]; UBLCP1 (BioGRID) [PMID 33961781].
SERBP1 interacts with UBQLN2 (BioGRID) [PMID 30442662]; UBXN1 (BioGRID) [PMID 33961781]; UFL1 (BioGRID) [PMID 32807901]; UHRF1 (BioGRID) [PMID 28695742]; UNK (BioGRID) [PMID 34079125]; UPF1 (BioGRID) [PMID 34079125]; UPF2 (BioGRID) [PMID 15231747]; UPF3B (BioGRID) [PMID 28695742, 34079125]; URM1 (IntAct/DIP) [PMID 21209336]; USP10 (BioGRID) [PMID 28695742, 29395067, 34079125]; USP15 (DIP) [PMID 21209336]; USP47 (DIP) [PMID 21209336]; USP7 (BioGRID) [PMID 36243803]; UTP15 (BioGRID) [PMID 28695742]; VAMP3 (BioGRID) [PMID 33961781]; VAMP5 (IntAct/BioGRID) [PMID 30833792]; VAV2 (IntAct/BioGRID) [PMID 18654987]; VCP (BioGRID) [PMID 35562734]; VIM (IntAct/BioGRID/HPRD) [PMID 16169070]; VIRMA (BioGRID) [PMID 28695742, 29507755]; VRK1 (BioGRID) [PMID 33961781]; VTA1 (BioGRID) [PMID 33961781]; WDR5 (BioGRID) [PMID 26344197, 33022573]; WDR77 (BioGRID) [PMID 28977470]; WEE2-AS1 (BioGRID) [PMID 36123327].
SERBP1 interacts with WWP2 (BioGRID) [PMID 25071155, 31048545]; YBX1 (IntAct/BioGRID) [PMID 23986595, 34079125]; YTHDC2 (BioGRID) [PMID 28695742]; YTHDF1 (BioGRID) [PMID 34079125]; YTHDF2 (BioGRID) [PMID 34079125]; YTHDF3 (BioGRID) [PMID 34079125]; ZBTB18 (IntAct) [PMID 35800763]; ZBTB2 (BioGRID) [PMID 33301849]; ZC3H7A (BioGRID) [PMID 34079125]; ZC3H7B (BioGRID) [PMID 34079125]; ZC3HAV1 (BioGRID) [PMID 34079125]; ZCCHC3 (BioGRID) [PMID 28695742, 34079125]; ZEB1 (BioGRID) [PMID 34462429]; ZFYVE21 (BioGRID) [PMID 20890123]; ZNF280C (BioGRID) [PMID 28695742]; ZNF593 (BioGRID) [PMID 28695742]; ZNF598 (BioGRID) [PMID 34079125]; ZNF629 (BioGRID) [PMID 28695742]; ZNF768 (BioGRID) [PMID 28695742]; ZRANB1 (BioGRID) [PMID 35944360].